Alveolar pneumocyte Type II, Lung, Lung Adenocarcinoma
Mus musculus, CellMarker 2.0

Papers: Organoids Model Transcriptional Hallmarks of Oncogenic KRAS Activation in Lung Epithelial Progenitor Cells. Cell stem cell 2020 (PMID 32891189)
Tissue: Lung
Condition: Lung Adenocarcinoma

Marker genes (6):
- Sftpd (surfactant associated protein D): experiment (PMID 32891189)
- Lyz2 (lysozyme 2): experiment (PMID 32891189)
- Cd74 (CD74 antigen (invariant polypeptide of major histocompatibility complex, class II antigen-associated)): experiment (PMID 32891189)
- Sftpc (surfactant associated protein C): experiment (PMID 32891189)
- Etv5 (ets variant 5): experiment (PMID 32891189)
- Nkx2–1: experiment (PMID 32891189)
